GO term: sinoatrial node development
Species: Rattus norvegicus
Database: Gene Ontology annotations
Description: The process whose specific outcome is the progression of the sinoatrial (SA) node over time, from its formation to the mature structure. The SA node is part of the cardiac conduction system that controls the timing of heart muscle contraction. It relays electrical signals to the AV node.
Identifier: GO:0003163
Synonyms: SA node development; SAN development
Parent terms: is a atrial cardiac muscle tissue development; part of cardiac conduction system development
Child terms with annotated genes: sinoatrial node cell differentiation (7)
Aspect: biological process
Evidence codes: ISO sequence orthology

Genes annotated directly (4):
- Tbx18 (T-box transcription factor 18): acts upstream of or within, ISO
- Gata6 (GATA binding protein 6): involved in, ISO
- Tbx5 (T-box transcription factor 5): involved in, ISO
- Shox2 (SHOX homeobox 2): involved in, ISO

Further genes annotated to more specific terms (5):
- Isl1 (ISL LIM homeobox 1)
- Popdc1 (popeye domain cAMP effector 1)
- Mesp1 (mesoderm posterior bHLH transcription factor 1)
- Popdc2 (popeye domain cAMP effector 2)
- Tbx3 (T-box transcription factor 3)
